Organism: Homo sapiens
Source: Harmonizome dataset HMDB Metabolites of Enzymes
Set type: metabolite
Association: protein-metabolite associations by manual literature curation
Measurement: association by literature curation

Genes (34):
CPT2, CES1, PNLIP, MOGAT3, CD36, PNPLA3, DGAT2, APOE, PNLIPRP2, LIPA, APOA1, LIPE, PNPLA4, MOGAT1, PLB1, APOC3, LIPG, PNLIPRP1, CPT1B, DGAT1, CETP, CPT1A, MTTP, MGLL, LIPF,
CEL, MOGAT2, LIPC, APOA4, APOB, SLC27A1, P4HB, APOA5, LPL

Gene set: TG(22:0/18:1(9Z)/18:3(6Z,9Z,12Z))
Link: http://www.hmdb.ca/metabolites/HMDB46517
